# Fas signaling pathway

Organism: Homo sapiens
Source: Gene Ontology annotations
Aspect: biological process
Evidence codes: IBA biological aspect of ancestor; IDA direct assay; IMP mutant phenotype

The series of molecular signals initiated by the binding of a ligand to a Fas receptor on the surface of the cell, and ending with the regulation of a downstream cellular process, e.g. transcription. Fas is a death domain-containing member of the tumor necrosis factor receptor (TNFR) superfamily.

Genes annotated directly (3):
- FAS (Fas cell surface death receptor): involved in, IMP PMID:11096076; IDA PMID:12221075
- FAF1 (Fas associated factor 1): involved in, IMP PMID:15688372
- CASP8AP2 (caspase 8 associated protein 2): involved in, IMP PMID:17245429; IBA

Identifier: GO:0036337
Synonyms: Apo-1 signaling pathway; CD95 signaling pathway; Fas receptor signaling pathway; FasR signaling pathway
Parent terms: is a cell surface receptor signaling pathway
